negative regulation of macroautophagy (GO:0016242)
Mus musculus, miEAA, GO Annotations indirect mature

microRNAs (19):
mmu-let-7b-5p, mmu-miR-136-5p, mmu-miR-15a-5p, mmu-miR-188-5p, mmu-miR-205-5p, mmu-miR-223-3p, mmu-miR-24-3p, mmu-miR-290a-5p, mmu-miR-292a-5p, mmu-miR-324-3p, mmu-miR-370-3p, mmu-miR-421-5p, mmu-miR-466d-5p, mmu-miR-466i-5p, mmu-miR-466k, mmu-miR-466l-5p, mmu-miR-666-3p, mmu-miR-9-5p, mmu-miR-99b-5p
